Organism: Mus musculus
Source: singleCellBase
Tissue: Lung

Markers, PMID 31321669 (1):
- Ptprc (protein tyrosine phosphatase receptor type C)

Cell type: Leukocytes, Lung
Papers: Single-cell RNA sequencing profiling of the effects of aging on alveolar stem cells
